Set: TG(20:5(5Z,8Z,11Z,14Z,17Z)/18:2(9Z,12Z)/22:6(4Z,7Z,10Z,13Z,16Z,19Z))[iso6]
Species: Homo sapiens
Database: Harmonizome dataset HMDB Metabolites of Enzymes
Link: http://www.hmdb.ca/metabolites/HMDB10538
Set type: metabolite
Association: protein-metabolite associations by manual literature curation
Measurement: association by literature curation

Genes (26):
- LIPF (lipase F, gastric type)
- LIPC (lipase C, hepatic type)
- MGLL (monoglyceride lipase)
- GPAT3 (glycerol-3-phosphate acyltransferase 3)
- PNLIPRP2 (pancreatic lipase related protein 2 (gene/pseudogene))
- CES1 (carboxylesterase 1)
- PLB1 (phospholipase B1)
- PNLIPRP3 (pancreatic lipase related protein 3)
- MOGAT1 (monoacylglycerol O-acyltransferase 1)
- DGAT1 (diacylglycerol O-acyltransferase 1)
- DGAT2 (diacylglycerol O-acyltransferase 2)
- PNLIP (pancreatic lipase)
- PNPLA4 (patatin like domain 4, phospholipase and triacylglycerol lipase)
- PNPLA3 (patatin like domain 3, 1-acylglycerol-3-phosphate O-acyltransferase)
- MTTP (microsomal triglyceride transfer protein)
- MOGAT3 (monoacylglycerol O-acyltransferase 3)
- P4HB (prolyl 4-hydroxylase subunit beta)
- PNPLA2 (patatin like domain 2, triacylglycerol lipase)
- MOGAT2 (monoacylglycerol O-acyltransferase 2)
- LIPG (lipase G, endothelial type)
- LPL (lipoprotein lipase)
- APOC2 (apolipoprotein C2)
- PLIN4 (perilipin 4)
- PNLIPRP1 (pancreatic lipase related protein 1)
- CEL (carboxyl ester lipase)
- LIPE (lipase E, hormone sensitive type)
